# RSK4

Organism: Homo sapiens
Source: Harmonizome dataset Kinase Library Serine Threonine Kinome Atlas
Set type: kinase
Association: substrate-kinase associations from high-thorughput phosphoproteomics data
Measurement: protein phosphorylation by PSPA

ribosomal protein S6 kinase, 90kDa, polypeptide 6. This gene encodes a member of ribosomal S6 kinase family, serine-threonine protein kinases which are regulated by growth factors. The encoded protein may be distinct from other members of this family, however, as studies suggest it is not growth factor dependent and may not participate in the same signaling pathways. [provided by RefSeq, Jan 2010] (NCBI Entrez Gene Database, 27330)

Genes (100):
- BRCA1 (BRCA1 DNA repair associated)
- KMT2A (lysine methyltransferase 2A)
- HEXIM1 (HEXIM P-TEFb complex subunit 1)
- ARHGAP39 (Rho GTPase activating protein 39)
- TTN (titin)
- LRCH3 (leucine rich repeats and calponin homology domain containing 3)
- REPS1 (RALBP1 associated Eps domain containing 1)
- EPC1 (enhancer of polycomb 1)
- PPP1R18 (protein phosphatase 1 regulatory subunit 18)
- BTK (Bruton tyrosine kinase)
- SIK2 (salt inducible kinase 2)
- APTX (aprataxin)
- ORAI1 (ORAI calcium release-activated calcium modulator 1)
- WNK1 (WNK lysine deficient protein kinase 1)
- KIF23 (kinesin family member 23)
- EHBP1L1 (EH domain binding protein 1 like 1)
- CD74 (CD74 molecule)
- ATF7 (activating transcription factor 7)
- PDE3B (phosphodiesterase 3B)
- ARHGEF12 (Rho guanine nucleotide exchange factor 12)
- SCAF1 (SR-related CTD associated factor 1)
- RBM5 (RNA binding motif protein 5)
- PLXNB1 (plexin B1)
- ARHGAP11A (Rho GTPase activating protein 11A)
- CTR9 (CTR9 component of Paf1/RNA polymerase II complex)
- SACK1G (scaffolding CK1 anchoring protein G)
- FLJ22184
- CCNT1 (cyclin T1)
- CREBZF (CREB/ATF bZIP transcription factor)
- CCDC120 (coiled-coil domain containing 120)
- TCF20 (transcription factor 20)
- RECQL4 (RecQ like helicase 4)
- ZNF687 (zinc finger protein 687)
- FRMD4B (FERM domain containing 4B)
- RASD2 (RASD family member 2)
- TBC1D30 (TBC1 domain family member 30)
- BMI1 (BMI1 proto-oncogene, polycomb ring finger)
- DEPDC5 (DEP domain containing 5, GATOR1 subcomplex subunit)
- ING5 (inhibitor of growth family member 5)
- AKAP12 (A-kinase anchoring protein 12)
- KMT2D (lysine methyltransferase 2D)
- MVD (mevalonate diphosphate decarboxylase)
- SOX9 (SRY-box transcription factor 9)
- SRSF2 (serine and arginine rich splicing factor 2)
- MICAL3 (microtubule associated monooxygenase, calponin and LIM domain containing 3)
- RBM34 (RNA binding motif protein 34)
- MLLT3 (MLLT3 super elongation complex subunit)
- SLF2 (SMC5/6 complex localization factor 2)
- TMEM237 (transmembrane protein 237)
- SLC8B1 (solute carrier family 8 member B1)
- LYAR (Ly1 antibody reactive)
- ANKRD33B (ankyrin repeat domain 33B)
- MIDEAS (mitotic deacetylase associated SANT domain protein)
- POLR3C (RNA polymerase III subunit C)
- URI1 (URI1 prefoldin like chaperone)
- RARA (retinoic acid receptor alpha)
- SUPT16H (SPT16 homolog, facilitates chromatin remodeling subunit)
- SALL3 (spalt like transcription factor 3)
- FHIP1B (FHF complex subunit HOOK interacting protein 1B)
- IRAG2 (inositol 1,4,5-triphosphate receptor associated 2)
- GPR15 (G protein-coupled receptor 15)
- LIMCH1 (LIM and calponin homology domains 1)
- KCNN2 (potassium calcium-activated channel subfamily N member 2)
- DSP (desmoplakin)
- SBSPON (somatomedin B and thrombospondin type 1 domain containing)
- SORBS2 (sorbin and SH3 domain containing 2)
- FKBP15 (FKBP prolyl isomerase family member 15)
- ANKS1A (ankyrin repeat and sterile alpha motif domain containing 1A)
- DDA1 (DET1 and DDB1 associated 1)
- PYGO2 (pygopus family PHD finger 2)
- USP6NL (USP6 N-terminal like)
- CAMSAP1 (calmodulin regulated spectrin associated protein 1)
- HNRNPL (heterogeneous nuclear ribonucleoprotein L)
- FBXO41 (F-box protein 41)
- HSD17B11 (hydroxysteroid 17-beta dehydrogenase 11)
- MYBBP1A (MYB binding protein 1a)
- BOD1L1 (biorientation of chromosomes in cell division 1 like 1)
- PPIP5K2 (diphosphoinositol pentakisphosphate kinase 2)
- ZFC3H1 (zinc finger C3H1-type containing)
- NELFA (negative elongation factor complex member A)
- COMMD3-BMI1 (COMMD3-BMI1 readthrough)
- TWIST1 (twist family bHLH transcription factor 1)
- SETD2 (SET domain containing 2, histone lysine methyltransferase)
- TOP2A (DNA topoisomerase II alpha)
- BEGAIN (brain enriched guanylate kinase associated)
- MYO1F (myosin IF)
- USP34 (ubiquitin specific peptidase 34)
- SF1 (splicing factor 1)
- KANK1 (KN motif and ankyrin repeat domains 1)
- EPB41L4A (erythrocyte membrane protein band 4.1 like 4A)
- RARG (retinoic acid receptor gamma)
- ZC3H13 (zinc finger CCCH-type containing 13)
- GRIN1 (glutamate ionotropic receptor NMDA type subunit 1)
- RFX5 (regulatory factor X5)
- MPIG6B (megakaryocyte and platelet inhibitory receptor G6b)
- ATOSB (atos homolog B)
- PHC3 (polyhomeotic homolog 3)
- PIANP (PILR alpha associated neural protein)
- STK11IP (serine/threonine kinase 11 interacting protein)
- UBE2O (ubiquitin conjugating enzyme E2 O)
